Structure: embryonic Malpighian tubule Type II cell
Species: Drosophila melanogaster
Database: Alliance of Genome Resources curated wild-type expression
Description: Type II cell of the embryonic Malpighian tubules. These cells show a cuboidal-shaped morphology.
Identifier: FBbt:00005645
Parent terms: is a embryonic specialized Malpighian tubule cell; is a Malpighian tubule Type II cell

Genes expressed here (3):
- tio (tiptop): (embryonic stage 16, immunohistochemistry) PMID:23404107; (embryonic stage 17, immunohistochemistry) PMID:23404107; 3 more
- ClC-a (Chloride channel-a): (embryonic stage 17, immunohistochemistry) PMID:23404107
- tsh (teashirt): (embryonic stage 15, immunohistochemistry) PMID:23404107; (embryonic stage 14, immunohistochemistry) PMID:23404107; 3 more
